Organism: Mus musculus
Source: miEAA, GO Annotations indirect mature

microRNAs (22):
mmu-let-7d-5p, mmu-miR-106b-5p, mmu-miR-124-3p, mmu-miR-17-5p, mmu-miR-1a-3p, mmu-miR-206-3p, mmu-miR-20a-5p, mmu-miR-26b-5p, mmu-miR-2861, mmu-miR-30a-5p, mmu-miR-30d-5p, mmu-miR-340-5p, mmu-miR-34b-5p, mmu-miR-381-3p, mmu-miR-449a-5p, mmu-miR-452-5p, mmu-miR-495-3p, mmu-miR-5101, mmu-miR-5129-5p, mmu-miR-705, mmu-miR-7a-5p, mmu-miR-7b-5p

microRNA set: negative regulation of striated muscle tissue development (GO:0045843)
